microRNA set: cerebrospinal fluid secretion (GO:0033326)
Species: Mus musculus
Database: miEAA, GO Annotations indirect mature

microRNAs (7):
- mmu-miR-145a-5p
- mmu-miR-17-5p
- mmu-miR-181a-5p
- mmu-miR-26a-5p
- mmu-miR-362-5p
- mmu-miR-875-3p
- mmu-miR-9-5p
